Organism: Homo sapiens
Source: Enrichr library Orphanet Augmented 2021
Set type: genes associated with a disease
Resource: http://www.orphadata.org/

Genes (111):
- ADCY6 (adenylate cyclase 6)
- AMOTL2 (angiomotin like 2)
- ANO1 (anoctamin 1)
- ARHGEF16 (Rho guanine nucleotide exchange factor 16)
- ASAP3 (ArfGAP with SH3 domain, ankyrin repeat and PH domain 3)
- BCAM (basal cell adhesion molecule (Lutheran blood group))
- BCAR1 (BCAR1 scaffold protein, Cas family member)
- CADPS2 (calcium dependent secretion activator 2)
- CAP2 (cyclase associated actin cytoskeleton regulatory protein 2)
- CDC42BPB (CDC42 binding protein kinase beta)
- CMYA5 (cardiomyopathy associated 5)
- COBL (cordon-bleu WH2 repeat protein)
- COL12A1 (collagen type XII alpha 1 chain)
- COL4A5 (collagen type IV alpha 5 chain)
- CPE (carboxypeptidase E)
- CTNNA3 (catenin alpha 3)
- CTNND1 (catenin delta 1)
- CTTN (cortactin)
- DAB2IP (DAB2 interacting protein)
- DAG1 (dystroglycan 1)
- DLG5 (discs large MAGUK scaffold protein 5)
- DOCK1 (dedicator of cytokinesis 1)
- DSC2 (desmocollin 2)
- DSG2 (desmoglein 2)
- DSP (desmoplakin)
- DST (dystonin)
- EDNRA (endothelin receptor type A)
- EGFR (epidermal growth factor receptor)
- EMP2 (epithelial membrane protein 2)
- ENAH (ENAH actin regulator)
- ENTREP1 (endosomal transmembrane epsin interactor 1)
- EPB41L1 (erythrocyte membrane protein band 4.1 like 1)
- EPB41L4B (erythrocyte membrane protein band 4.1 like 4B)
- ERBB2 (erb-b2 receptor tyrosine kinase 2)
- FAT1 (FAT atypical cadherin 1)
- FHIP1A (FHF complex subunit HOOK interacting protein 1A)
- FKBP9 (FKBP prolyl isomerase 9)
- FRAS1 (Fraser extracellular matrix complex subunit 1)
- GAREM1 (GRB2 associated regulator of MAPK1 subtype 1)
- GNG12 (G protein subunit gamma 12)
- GPRC5C (G protein-coupled receptor class C group 5 member C)
- HSPB8 (heat shock protein family B (small) member 8)
- JPH1 (junctophilin 1)
- JPH2 (junctophilin 2)
- JUP (junction plakoglobin)
- KIAA1217 (KIAA1217)
- KIAA1671 (KIAA1671)
- LAMA3 (laminin subunit alpha 3)
- LAMA5 (laminin subunit alpha 5)
- LAMB1 (laminin subunit beta 1)
- LAMB2 (laminin subunit beta 2)
- LDB3 (LIM domain binding 3)
- LGR4 (leucine rich repeat containing G protein-coupled receptor 4)
- LIFR (LIF receptor subunit alpha)
- LIMCH1 (LIM and calponin homology domains 1)
- LMNA (lamin A/C)
- LRIG3 (leucine rich repeats and immunoglobulin like domains 3)
- MAGI1 (membrane associated guanylate kinase, WW and PDZ domain containing 1)
- MAL2 (mal, T cell differentiation protein 2)
- MATN2 (matrilin 2)
- MPDZ (multiple PDZ domain crumbs cell polarity complex component)
- MYH14 (myosin heavy chain 14)
- MYO5B (myosin VB)
- NCKAP1 (NCK associated protein 1)
- NEBL (nebulette)
- NFIB (nuclear factor I B)
- NPNT (nephronectin)
- NR2F2 (nuclear receptor subfamily 2 group F member 2)
- NUAK1 (NUAK family kinase 1)
- OBSL1 (obscurin like cytoskeletal adaptor 1)
- PALLD (palladin, cytoskeletal associated protein)
- PARD3 (par-3 family cell polarity regulator)
- PARD3B (par-3 family cell polarity regulator beta)
- PARVA (parvin alpha)
- PCDH1 (protocadherin 1)
- PCDH7 (protocadherin 7)
- PKP2 (plakophilin 2)
- PLEKHA6 (pleckstrin homology domain containing A6)
- PLS3 (plastin 3)
- PPIC (peptidylprolyl isomerase C)
- PPL (periplakin)
- PTGFRN (prostaglandin F2 receptor inhibitor)
- PTPN21 (protein tyrosine phosphatase non-receptor type 21)
- PTPN3 (protein tyrosine phosphatase non-receptor type 3)
- PTPRF (protein tyrosine phosphatase receptor type F)
- PTPRU (protein tyrosine phosphatase receptor type U)
- RBFOX2 (RNA binding fox-1 homolog 2)
- RYR2 (ryanodine receptor 2)
- SACK1B (scaffolding CK1 anchoring protein B)
- SEMA3F (semaphorin 3F)
- SH3D19 (SH3 domain containing 19)
- SH3RF2 (SH3 domain containing ring finger 2)
- SHROOM3 (shroom family member 3)
- SLC44A3 (solute carrier family 44 member 3)
- SLC7A2 (solute carrier family 7 member 2)
- SYT7 (synaptotagmin 7)
- TACC2 (transforming acidic coiled-coil containing protein 2)
- TANC1 (tetratricopeptide repeat, ankyrin repeat and coiled-coil containing 1)
- TEAD1 (TEA domain transcription factor 1)
- TEAD3 (TEA domain transcription factor 3)
- TGFB3 (transforming growth factor beta 3)
- THSD4 (thrombospondin type 1 domain containing 4)
- TJP1 (tight junction protein 1)
- TMEM43 (transmembrane protein 43)
- TOM1L1 (target of myb1 like 1 membrane trafficking protein)
- TPM1 (tropomyosin 1)
- TTN (titin)
- UACA (uveal autoantigen with coiled-coil domains and ankyrin repeats)
- UNC13B (unc-13 homolog B)
- VWA1 (von Willebrand factor A domain containing 1)
- YAP1 (Yes1 associated transcriptional regulator)

Set: Familial isolated arrhythmogenic ventricular dysplasia, biventricular form ORPHA:293899
